negative regulation of termination of RNA polymerase II transcription, poly(A)-coupled (GO:2000805)
Mus musculus, miEAA, GO Annotations indirect mature

microRNAs (1):
mmu-miR-425-5p
